Set: PMC10140150-41408 2023 840 MOESM5 ESM.xlsx-UP IN MGUS CTRLS-IGKV2D-28
Species: Homo sapiens
Database: Enrichr library Rummagene signatures
Study: PMC10140150
Set type: gene sets mined from supplementary tables of open-access papers
Resource: https://rummagene.com/

Labelled up (40):
- MYL4 (myosin light chain 4)
- KRT6A (keratin 6A)
- SERPINA5 (serpin family A member 5)
- PLTP (phospholipid transfer protein)
- COL16A1 (collagen type XVI alpha 1 chain)
- KRT73 (keratin 73)
- CMA1 (chymase 1)
- TNFSF13 (TNF superfamily member 13)
- ARHGAP20 (Rho GTPase activating protein 20)
- SMC6 (structural maintenance of chromosomes 6)
- COL8A2 (collagen type VIII alpha 2 chain)
- KRT6B (keratin 6B)
- PTGDS (prostaglandin D2 synthase)
- SYNPO2 (synaptopodin 2)
- SMTN (smoothelin)
- GGCT (gamma-glutamylcyclotransferase)
- COL5A3 (collagen type V alpha 3 chain)
- CPB2 (carboxypeptidase B2)
- PDLIM3 (PDZ and LIM domain 3)
- CHST14 (carbohydrate sulfotransferase 14)
- MYADM (myeloid associated differentiation marker)
- NCOA2 (nuclear receptor coactivator 2)
- S100A10 (S100 calcium binding protein A10)
- COL4A2 (collagen type IV alpha 2 chain)
- KRT6C (keratin 6C)
- AMBP (alpha-1-microglobulin/bikunin precursor)
- PRG4 (proteoglycan 4)
- FHL1 (four and a half LIM domains 1)
- TIMP3 (TIMP metallopeptidase inhibitor 3)
- SLC29A1 (solute carrier family 29 member 1 (Augustine blood group))
- PCOLCE2 (procollagen C-endopeptidase enhancer 2)
- MYOC (myocilin)
- CILP2 (cartilage intermediate layer protein 2)
- HSPB6 (heat shock protein family B (small) member 6)
- LFNG (LFNG O-fucosylpeptide 3-beta-N-acetylglucosaminyltransferase)
- LAMA5 (laminin subunit alpha 5)
- SV2B (synaptic vesicle glycoprotein 2B)
- CASQ2 (calsequestrin 2)
- MFAP4 (microfibril associated protein 4)
- COL6A2 (collagen type VI alpha 2 chain)
